# T helper(Th) cell, Lymph, Peripheral T-cell lymphoma

Organism: Homo sapiens
Source: CellMarker 2.0
Tissue: Lymph
Condition: Peripheral T-cell lymphoma

Marker genes (4):
- BCL6 (BCL6 transcription repressor): experiment (PMID 34426436)
- GATA3 (GATA binding protein 3): experiment (PMID 34426436)
- PRDM1 (PR/SET domain 1): experiment (PMID 34426436)
- TBX21 (T-box transcription factor 21): experiment (PMID 34426436)

Papers: Genome-wide microRNA expression profiling of molecular subgroups of peripheral T-cell lymphoma. Clinical cancer research : an official journal of the American Association for 2021 (PMID 34426436)
